# PMC9528698-NIHMS1835045-supplement-Supp Table 12 16.Xlsx-Control TTN-Gene TTN

Organism: Homo sapiens
Source: Enrichr library Rummagene kinases
Set type: gene sets mined from supplementary tables of open-access papers
Resource: https://rummagene.com/

Genes (145):
ADAM23, ADAMTS1, ADAMTS15, ADAMTS20, ADGRE2, ADGRE5, ADH1A, ADH1B, ADH1C, AP1S2, APOD, ARHGAP22, ATP2B4, B3GALT2, BCL11A, BHLHE40, BMP7, CA14, CCBE1, CCDC179, CCL2, CDH6, CEP85L, CES2, CHDH,
CHRDL2, CNTN5, COL6A2, CORIN, COXFA4L2, CRIP2, CXADR, DCN, DGKI, DIAPH3, DNAH11, DNAH3, EDA, EFEMP1, EHD4, EML1, ENPEP, ETV6, FAM43A, FBLN2, FBN1, FBXW8, FER1L6, FHL3, FOS,
G0S2, GAS2, GMEB1, GRID1, GRIK1, GRK5, GRXCR2, HAND2, HEATR5B, HRH2, HTR4, IDH1, IDH2, IGFBP4, ISOC1, JAG1, KAZN, KNG1, LAMC2, LDHA, LMNA, LPCAT4, LRP1, LRRTM4, MAN1C1,
MCTP2, MEIS1, MGST1, MID1IP1, MOG, MTA1, MTSS1, MYL6, MYO1E, NHS, NKX2-5, NR4A3, NRP1, NTM, NUDT4, PCOLCE, PDE1C, PDE4B, PDGFRB, PFKFB3, PFKM, PHACTR3, PITPNM2, PLA2G2A, PPARGC1B,
PPP1R12B, PPP1R17, PPP1R1C, PRELID2, PRMT2, PTMA, PYGL, QRFPR, RASSF3, RBFOX1, RGS6, RNF122, RTL8A, RTL8B, RTL8C, SCART1, SCN9A, SCUBE3, SEC14L5, SEMA3A, SH3RF2, SHARPIN, SLC27A6, SLC35F1, SLIT2,
SOCS3, SORBS2, SPHKAP, STAT3, STEAP1, STEAP1B, SYNM, SYT2, TAS1R1, TBX20, TEAD2, TESC, TIMP1, TLL2, TLN2, TMEM63B, TMEM65, TRPC4, USP39, VAT1L

Study: PMC9528698
